Disease: proliferative diabetic retinopathy
Species: Drosophila melanogaster
Database: Alliance of Genome Resources disease annotations
Description: This advanced, severe stage of diabetic retinopathy mainly occurs when many of the blood vessels in the retina close, preventing sufficient blood flow. In an attempt to supply blood to the area where the original vessels closed, the retina responds by growing new blood vessels, which is called neovascularization.
Identifier: DOID:13207
Synonyms: High risk PDR; High risk proliferative diabetic retinopathy; High risk proliferative retinopathy; PDR
Parent terms: is a diabetic retinopathy
Evidence codes: IEA electronic annotation

Associated genes (15):
- B52 (B52): implicated via orthology, IEA based on SRSF6 (Hsa)
- Cat (Catalase): marker via orthology, IEA based on CAT (Hsa)
- CatB (Catalase B): marker via orthology, IEA based on CAT (Hsa)
- Ccn (Ccn): marker via orthology, IEA based on CCN1 (Hsa)
- CG11779 (uncharacterized protein): marker via orthology, IEA based on TIMM44 (Hsa)
- CG14073 (uncharacterized protein): implicated via orthology, IEA based on BCOR (Hsa)
- CG43366 (uncharacterized protein): implicated via orthology, IEA based on SERPINF1 (Hsa)
- coro (Coronin): marker via orthology, IEA based on CORO1C (Hsa)
- Ptp61F (Protein tyrosine phosphatase 61F): marker via orthology, IEA based on PTPN1 (Hsa)
- Pvf1 (PDGF- and VEGF-related factor 1): marker via orthology, IEA based on PDGFB (Hsa)
- Pvr (PDGF- and VEGF-receptor related): marker via orthology, IEA based on FLT1 (Hsa)
- scf (supercoiling factor): marker via orthology, IEA based on CALU (Hsa)
- sli (slit): marker via orthology, IEA based on SLIT2 (Hsa)
- Spn28Dc (Serpin 28Dc): marker via orthology, IEA based on SERPINE1 (Hsa) | implicated via orthology, IEA based on SERPINE1 (Hsa)
- Spn85F (Serpin 85F): implicated via orthology, IEA based on SERPINF1 (Hsa)
